# adenylate cyclase-inhibiting dopamine receptor signaling pathway (GO:0007195)

Organism: Mus musculus
Source: miEAA, GO Annotations indirect mature

microRNAs (6):
mmu-miR-15a-5p, mmu-miR-24-3p, mmu-miR-324-3p, mmu-let-7d-5p, mmu-let-7b-5p, mmu-miR-124-3p
